Organism: Homo sapiens
Source: DisGeNET, curated associations
Class: Disease or Syndrome

Associated genes (4):
- SACK1H (scaffolding CK1 anchoring protein H): score 0.75; CTD, GENOMICS_ENGLAND, ORPHANET, UNIPROT; 2 papers
- ITGB6 (integrin subunit beta 6): score 0.30; ORPHANET; 1 papers
- SLC24A4 (solute carrier family 24 member 4): score 0.30; ORPHANET; 1 papers
- AMTN (amelotin): score 0.30; ORPHANET; 1 papers

Disease: Amelogenesis Imperfecta, Type III
UMLS: C0399376
